# Charcot-Marie-Tooth disease type 2D

Organism: Danio rerio
Source: Alliance of Genome Resources disease annotations
Evidence codes: IEA electronic annotation

A Charcot-Marie-Tooth disease type 2 that has material basis in mutation in the GARS1 gene.

Associated genes (1):
- gars1 (glycyl-tRNA synthetase 1): implicated via orthology, IEA based on GARS1 (Hsa), GRS1 (Sce), Gars1 (Mmu), GlyRS (Dme)

Identifier: DOID:0110164
Synonyms: autosomal dominant Charcot-Marie-Tooth disease type 2D; Charcot-Marie-Tooth disease, axonal, Type 2D; Charcot-Marie-Tooth disease, neuronal, Type 2D; Charcot-Marie-Tooth neuropathy, type 2D; CMT2D
Parent terms: is a Charcot-Marie-Tooth disease type 2; is a autosomal dominant disease
